Kinase: p70S6K
Species: Homo sapiens
Database: KEA3, NetworKIN library
Content: substrates predicted by NetworKIN

Predicted substrates (60):
- ACTA1 (actin alpha 1, skeletal muscle)
- AKT1 (AKT serine/threonine kinase 1)
- AKT2 (AKT serine/threonine kinase 2)
- ARHGEF7 (Rho guanine nucleotide exchange factor 7)
- ARID4B (AT-rich interaction domain 4B)
- BAD (BCL2 associated agonist of cell death)
- BTK (Bruton tyrosine kinase)
- CCND1 (cyclin D1)
- CRK (CRK proto-oncogene, adaptor protein)
- CRTC2 (CREB regulated transcription coactivator 2)
- CSNK2A1 (casein kinase 2 alpha 1)
- DKC1 (dyskerin pseudouridine synthase 1)
- E2F1 (E2F transcription factor 1)
- EEF2K (eukaryotic elongation factor 2 kinase)
- EIF3A (eukaryotic translation initiation factor 3 subunit A)
- EIF3C (eukaryotic translation initiation factor 3 subunit C)
- EIF4B (eukaryotic translation initiation factor 4B)
- EIF4EBP1 (eukaryotic translation initiation factor 4E binding protein 1)
- FLCN (folliculin)
- FNIP1 (folliculin interacting protein 1)
- FOXO1 (forkhead box O1)
- IGF1R (insulin like growth factor 1 receptor)
- INSR (insulin receptor)
- IRS1 (insulin receptor substrate 1)
- IRS2 (insulin receptor substrate 2)
- KIT (KIT proto-oncogene, receptor tyrosine kinase)
- LYN (LYN proto-oncogene, Src family tyrosine kinase)
- MTOR (mechanistic target of rapamycin kinase)
- MXD1 (MAX dimerization protein 1)
- NCBP1 (nuclear cap binding protein subunit 1)
- NEK6 (NIMA related kinase 6)
- NIBAN1 (niban apoptosis regulator 1)
- PDCD4 (programmed cell death 4)
- PDK1 (pyruvate dehydrogenase kinase 1)
- PDPK1 (3-phosphoinositide dependent protein kinase 1)
- PIK3C3 (phosphatidylinositol 3-kinase catalytic subunit type 3)
- PIK3R1 (phosphoinositide-3-kinase regulatory subunit 1)
- PIN1 (peptidylprolyl cis/trans isomerase, NIMA-interacting 1)
- PLD1 (phospholipase D1)
- PLD2 (phospholipase D2)
- POLDIP3 (DNA polymerase delta interacting protein 3)
- PPP1R9B (protein phosphatase 1 regulatory subunit 9B)
- PPP2R5C (protein phosphatase 2 regulatory subunit B'gamma)
- PRKAA2 (protein kinase AMP-activated catalytic subunit alpha 2)
- PRKCZ (protein kinase C zeta)
- PRR5 (proline rich 5)
- PRR5L (proline rich 5 like)
- PTEN (phosphatase and tensin homolog)
- RICTOR (RPTOR independent companion of MTOR complex 2)
- RPS6 (ribosomal protein S6)
- RPS6KB1 (ribosomal protein S6 kinase B1)
- RPTOR (regulatory associated protein of MTOR complex 1)
- SRC (SRC proto-oncogene, non-receptor tyrosine kinase)
- STK11 (serine/threonine kinase 11)
- SYK (spleen associated tyrosine kinase)
- TERT (telomerase reverse transcriptase)
- TSC1 (TSC complex subunit 1)
- TSC2 (TSC complex subunit 2)
- UBASH3B (ubiquitin associated and SH3 domain containing B)
- XPO1 (exportin 1)
